microRNA set: PRKAA1
Species: Homo sapiens
Database: miEAA, miRTarBase mature

microRNAs (60):
hsa-miR-1-5p hsa-miR-101-3p hsa-miR-128-3p hsa-miR-1298-5p hsa-miR-1305 hsa-miR-130a-3p hsa-miR-130b-3p hsa-miR-137-3p hsa-miR-148b-3p hsa-miR-154-3p hsa-miR-15a-5p hsa-miR-15b-5p hsa-miR-16-2-3p hsa-miR-16-5p hsa-miR-195-3p hsa-miR-195-5p hsa-miR-19a-3p hsa-miR-19b-3p hsa-miR-26a-5p hsa-miR-26b-5p hsa-miR-297 hsa-miR-299-3p hsa-miR-29b-3p hsa-miR-301a-3p hsa-miR-301b-3p
hsa-miR-30a-5p hsa-miR-30e-5p hsa-miR-3149 hsa-miR-3190-3p hsa-miR-33a-5p hsa-miR-3613-5p hsa-miR-3666 hsa-miR-3690 hsa-miR-424-5p hsa-miR-4295 hsa-miR-4491 hsa-miR-451b hsa-miR-454-3p hsa-miR-4638-3p hsa-miR-4657 hsa-miR-4698 hsa-miR-4781-3p hsa-miR-487a-3p hsa-miR-497-5p hsa-miR-519a-3p hsa-miR-519b-3p hsa-miR-519c-3p hsa-miR-520d-5p hsa-miR-524-5p hsa-miR-548e-5p
hsa-miR-561-3p hsa-miR-567 hsa-miR-582-5p hsa-miR-607 hsa-miR-652-3p hsa-miR-675-3p hsa-miR-6833-5p hsa-miR-6838-5p hsa-miR-8063 hsa-miR-9-5p
